Structure: lingual swelling mesenchyme
Species: Mus musculus
Database: Alliance of Genome Resources curated wild-type expression
Identifier: EMAPA:32774
Parent terms: is a tongue mesenchyme; part of lingual swelling
Child terms with annotated genes: lateral lingual swelling mesenchyme (4); median lingual swelling mesenchyme (4)
Aspect: anatomical structure

Genes expressed here (1):
- Ptch1 (patched 1): (TS20, RNA in situ) PMID:10096602

Further genes annotated to more specific terms (4):
- Bmp4 (bone morphogenetic protein 4)
- Fgf8 (fibroblast growth factor 8)
- Tnfrsf19 (tumor necrosis factor receptor superfamily, member 19)
- Capn6 (calpain 6)
